Organism: Xenopus tropicalis
Source: Alliance of Genome Resources disease annotations
Evidence codes: IEA electronic annotation

Associated genes (1):
- gpc4 (glypican 4): implicated via orthology, IEA based on GPC4 (Hsa)

Disease: Keipert syndrome
A syndrome characterized by craniofacial and digital abnormalities, mild to severe congenital sensorineural hearing loss, and variable learning difficulties that has material basis in hemizygous mutation in the GPC4 gene on chromosome Xq26.2.
Identifier: DOID:0111842
Synonyms: GPC4-RELATED CONDITION; KPTS; nasodigitoacoustic syndrome
Parent terms: is a X-linked recessive disease; is a syndrome; is a Lower Extremity Deformities, Congenital; is a Deafness
